Curated Gene Ontology annotations of one organism
Evidence codes: IDA direct assay

serine-type endopeptidase inhibitor activity (molecular function, GO:0004867)
- P83284 (Bowman-birk type proteinase inhibitor): enables, IDA PMID:8895102

Organism: Amburana acreana
